SNX9
Homo sapiens, miEAA, miRTarBase mature

microRNAs (39):
hsa-miR-3975, hsa-miR-4649-3p, hsa-miR-188-5p, hsa-miR-485-5p, hsa-miR-6757-3p, hsa-miR-7156-3p, hsa-miR-92a-3p, hsa-miR-4797-3p, hsa-miR-8077, hsa-miR-129-2-3p, hsa-miR-193b-3p, hsa-miR-3152-5p, hsa-miR-455-3p, hsa-miR-124-3p, hsa-miR-3679-3p, hsa-miR-196b-5p, hsa-miR-7160-5p, hsa-miR-3188, hsa-miR-6886-3p, hsa-miR-6866-3p, hsa-miR-136-5p, hsa-miR-1184, hsa-miR-211-5p, hsa-miR-4264, hsa-miR-335-5p,
hsa-miR-4774-3p, hsa-miR-4663, hsa-miR-5088-3p, hsa-miR-4519, hsa-miR-129-1-3p, hsa-miR-93-5p, hsa-miR-93-3p, hsa-miR-6836-3p, hsa-miR-204-5p, hsa-miR-2467-5p, hsa-miR-6884-5p, hsa-miR-335-3p, hsa-miR-4258, hsa-miR-1910-5p
